# MP_SMALL_VISCERAL_YOLK_SAC

Organism: Mus musculus
Source: MSigDB 2026.2.Mm, Mammalian Phenotype Ontology

reduced size of the extraembryonic tissue membrane, formed from the visceral endoderm and the extraembryonic mesoderm, which is located ventral to the embryonic disc and is connected to the presumptive midgut of the embryo

Members (9):
Cd2bp2 Dnmt1 Exoc4 Fgfr1 Hnf4a Lmo2 Ptk2 Tfdp1 Tonsl

Exact source: MP:0012131
